# L-arginine import across plasma membrane

Organism: Gallus gallus
Source: Gene Ontology annotations
Aspect: biological process
Evidence codes: IBA biological aspect of ancestor; IDA direct assay; IEA electronic annotation

The directed movement of L-arginine from outside of a cell, across the plasma membrane and into the cytosol.

Genes annotated directly (4):
- LACAAT2L (low affinity cationic amino acid transporter 2-like): involved in, IBA
- SLC7A1 (solute carrier family 7 member 1): involved in, IBA
- SLC7A2 (solute carrier family 7 member 2): involved in, IDA PMID:20399881; IBA
- SLC7A3 (solute carrier family 7 member 3): involved in, IEA

Identifier: GO:0097638
Synonyms: L-arginine import into cell
Parent terms: is a amino acid import across plasma membrane; is a L-arginine transmembrane transport
